Relations of Homo sapiens ESAM in MSigDB transcription factor motif sets, through Pathway Commons

ESAM has its expression controlled by EBF2; ESRRA; ETS2; FOXA1; HNF4A; MEF2A; NF1; PAX2; PAX4; SP1; SPI1; TCF3; TFAP2A.